nuclear type mitochondrial complex I deficiency 19
Saccharomyces cerevisiae S288C, Alliance of Genome Resources disease annotations

A nuclear type mitochondrial complex I deficiency that has material basis in homozygous or compound heterozygous mutation in the FOXRED1 gene on chromosome 11q24.2.

Identifier: DOID:0112085
Synonyms: FOXRED1-RELATED CONDITION; FOXRED1-RELATED DISORDERS; MC1DN19
Parent terms: is a autosomal recessive disease; is a nuclear type mitochondrial complex I deficiency
Evidence codes: IEA electronic annotation

Associated genes (1):
- TDA3 (Tda3p): implicated via orthology, IEA based on FOXRED1 (Hsa)
